Transcription factor: ZHX1 (zinc fingers and homeoboxes 1)
Organism: Homo sapiens
Source: TFLink, small- and large-scale evidence (part 3 of 3)

Targets, continued:
RC3H1, RC3H2, RCAN1, RCC1, RCC2, RCCD1, RCE1, RCHY1, RCL1, RCN2, RCOR1, RCOR2, RCOR3, RCSD1, RCVRN, RDH10, RDH11, RDH13, RDH14, RDX, RECQL4, RECQL5, REDIC1, REEP2, REEP3,
REEP4, REEP6, REL, RELA, RELB, RELCH, RELL1, RELL2, RELT, REPIN1, REPS1, RER1, RERE, RESF1, RETREG3, RETSAT, REV1, REV3L, REX1BD, REXO1, REXO2, REXO4, REXO5, RFC1, RFC2,
RFC3, RFC5, RFESD, RFFL, RFK, RFLNA, RFT1, RFWD3, RFX1, RFX2, RFX3, RFX5, RFXANK, RGL1, RGL2, RGP1, RGS10, RGS16, RGS2, RGS5, RGS9, RGS9BP, RHBDD2, RHBDD3, RHBDF1,
RHBDL1, RHBDL2, RHCE, RHCG, RHEB, RHEBL1, RHOB, RHOBTB2, RHOBTB3, RHOC, RHOD, RHOF, RHOG, RHOQ, RHOT1, RHOT2, RHOV, RHPN1, RHPN2, RIBC1, RIBC2, RIC1, RIC8A, RIC8B, RICTOR,
RIDA, RIF1, RIGI, RILP, RILPL2, RIMKLB, RIMOC1, RIMS3, RIMS4, RIN1, RING1, RINT1, RIOK1, RIOK2, RIOK3, RIOX1, RIPK1, RIPK2, RIPOR1, RIT1, RITA1, RLF, RLIM, RMC1, RMDN1,
RMDN3, RMI1, RMND1, RMND5B, RNASE11, RNASE4, RNASEH1, RNASEH2A, RNASEH2C, RNASEK, RNASEK-C17orf49, RND2, RNF103, RNF11, RNF113A, RNF114, RNF115, RNF121, RNF126, RNF13, RNF130, RNF135, RNF138, RNF139, RNF141,
RNF144B, RNF145, RNF146, RNF149, RNF151, RNF157, RNF166, RNF167, RNF168, RNF169, RNF181, RNF182, RNF187, RNF19A, RNF19B, RNF2, RNF20, RNF207, RNF208, RNF212, RNF213, RNF214, RNF215, RNF216, RNF217,
RNF220, RNF223, RNF224, RNF225, RNF227, RNF24, RNF26, RNF31, RNF34, RNF38, RNF40, RNF41, RNF43, RNF44, RNF5, RNF7, RNF8, RNFT1, RNFT2, RNGTT, RNH1, RNMT, RNPC3, RNPEP, RNPS1,
RO60, ROCK1, ROGDI, ROMO1, RORC, RP1L1, RP2, RP9, RPA1, RPA2, RPA3, RPAIN, RPAP1, RPAP2, RPAP3, RPEL1, RPF1, RPF2, RPGR, RPGRIP1L, RPH3AL, RPIA, RPL10, RPL10A, RPL11,
RPL12, RPL13, RPL13A, RPL14, RPL17, RPL17-C18orf32, RPL18, RPL18A, RPL19, RPL21, RPL22, RPL22L1, RPL23, RPL23A, RPL24, RPL26, RPL26L1, RPL27, RPL27A, RPL28, RPL29, RPL3, RPL30, RPL32, RPL34,
RPL35, RPL35A, RPL36, RPL36A-HNRNPH2, RPL36AL, RPL37, RPL37A, RPL38, RPL39, RPL3L, RPL4, RPL41, RPL5, RPL6, RPL7A, RPL7L1, RPL8, RPL9, RPLP0, RPLP1, RPLP2, RPN1, RPN2, RPP14, RPP21,
RPP25, RPP25L, RPP38, RPP40, RPRD1A, RPRD1B, RPRD2, RPRM, RPS10, RPS10-NUDT3, RPS11, RPS12, RPS13, RPS14, RPS15, RPS15A, RPS16, RPS17, RPS18, RPS19, RPS19BP1, RPS2, RPS20, RPS21, RPS23,
RPS24, RPS25, RPS27, RPS28, RPS29, RPS3, RPS3A, RPS4X, RPS5, RPS6, RPS6KA1, RPS6KA4, RPS6KA5, RPS6KB1, RPS6KB2, RPS6KC1, RPS7, RPS8, RPS9, RPSA, RPTOR, RPUSD1, RPUSD2, RRAGA, RRAGB,
RRAGC, RRAS, RRBP1, RREB1, RRM1, RRM2, RRM2B, RRP1, RRP12, RRP15, RRP1B, RRP36, RRP8, RRP9, RRS1, RSAD1, RSBN1, RSBN1L, RSF1, RSL1D1, RSL24D1, RSPH1, RSPH14, RSPH3, RSPH6A,
RSPRY1, RSRC1, RSRC2, RSRP1, RSU1, RTBDN, RTCA, RTCB, RTEL1, RTEL1-TNFRSF6B, RTF2, RTL10, RTL6, RTL8C, RTN2, RTN3, RTN4, RTN4IP1, RTN4R, RTN4RL1, RTN4RL2, RTRAF, RTTN, RUBCN, RUFY1,
RUFY2, RUMY1, RUNDC1, RUNX1, RUNX3, RUSC1, RUSC2, RUSF1, RUVBL2, RWDD1, RWDD2A, RWDD2B, RWDD3, RWDD4, RXFP1, RXFP3, RXFP4, RXRA, RXRB, RYBP, RYK, S100A1, S100A10, S100A11, S100A13,
S100A14, S100A2, S100A3, S100A6, S100PBP, S1PR2, SAAL1, SAC3D1, SACK1D, SACK1E, SACK1G, SACK1H, SACM1L, SAE1, SAFB, SAFB2, SALL4, SAMD10, SAMD11, SAMD12, SAMD4A, SAMD4B, SAMD8, SAMHD1, SAMM50,
SAMTOR, SANBR, SAP130, SAP18, SAP30, SAP30BP, SAP30L, SAPCD2, SAR1A, SAR1B, SARAF, SARNP, SARS1, SART1, SART3, SASS6, SAT1, SAT2, SAV1, SAXO1, SAXO2, SAYSD1, SBDS, SBF1, SBF2,
SBNO1, SBNO2, SCAF1, SCAF11, SCAF4, SCAF8, SCAI, SCAMP1, SCAMP2, SCAMP3, SCAMP4, SCAMP5, SCAND1, SCAND3, SCAP, SCAPER, SCARA3, SCARA5, SCARB1, SCD, SCFD1, SCFD2, SCG3, SCGB2B2, SCIMP,
SCLT1, SCLY, SCML1, SCML2, SCN3B, SCN5A, SCN9A, SCNM1, SCO2, SCRIB, SCRN2, SCRN3, SCRT1, SCT, SCUBE2, SCX, SCYGR1, SCYL2, SCYL3, SDAD1, SDC1, SDC4, SDCCAG8, SDE2, SDF2,
SDF2L1, SDF4, SDHA, SDHAF1, SDHAF2, SDHAF3, SDHAF4, SDHB, SDHC, SDHD, SDR39U1, SEC11A, SEC13, SEC14L1, SEC14L2, SEC14L5, SEC16A, SEC16B, SEC22A, SEC22B, SEC22C, SEC23B, SEC23IP, SEC24A, SEC24B,
SEC24C, SEC31A, SEC61A1, SEC61A2, SEC61B, SEC62, SEC63, SECISBP2, SECISBP2L, SECTM1, SEH1L, SEL1L, SELENOH, SELENOK, SELENOM, SELENOS, SELENOT, SELENOW, SEM1, SEMA3B, SEMA3G, SEMA4A, SEMA4F, SEMA6C, SENP1,
SENP3, SENP3-EIF4A1, SENP5, SENP7, SENP8, SEPHS1, SEPHS2, SEPSECS, SEPTIN1, SEPTIN10, SEPTIN11, SEPTIN2, SEPTIN5, SEPTIN7, SERAC1, SERBP1, SERF2, SERGEF, SERINC1, SERINC3, SERINC4, SERINC5, SERP1, SERPINB1, SERPINB9,
SERPINE1, SERPINE2, SERPINH1, SERPINI1, SERTAD1, SERTAD2, SERTAD3, SESN1, SESN2, SET, SETBP1, SETD1A, SETD1B, SETD2, SETD3, SETD4, SETD5, SETD6, SETD7, SETD9, SETDB1, SETDB2, SETMAR, SETX, SEZ6L2,
SF1, SF3A1, SF3A2, SF3A3, SF3B1, SF3B2, SF3B3, SF3B4, SF3B5, SF3B6, SFMBT1, SFN, SFPQ, SFR1, SFSWAP, SFT2D1, SFT2D2, SFT2D3, SFTA2, SFTPA2, SFXN2, SFXN3, SFXN4, SFXN5, SGCE,
SGF29, SGK3, SGMS1, SGO1, SGO2, SGPL1, SGPP1, SGSH, SGSM2, SGTA, SGTB, SH2B1, SH2B3, SH2D3A, SH2D3C, SH2D4A, SH2D5, SH2D6, SH2D7, SH3BGR, SH3BGRL, SH3BP5, SH3BP5L, SH3GL1, SH3GL2,
SH3GLB1, SH3GLB2, SH3KBP1, SH3PXD2B, SH3RF1, SH3RF2, SH3RF3, SH3TC1, SHARPIN, SHB, SHBG, SHC1, SHC2, SHC3, SHC4, SHF, SHFL, SHISA7, SHLD1, SHLD3, SHMT1, SHOC2, SHPK, SHPRH, SHROOM1,
SIAH2, SIDT2, SIGMAR1, SIK2, SIK3, SIKE1, SIL1, SIM2, SIN3A, SIN3B, SINHCAF, SIPA1, SIPA1L1, SIPA1L3, SIRT1, SIRT2, SIRT3, SIRT4, SIRT5, SIRT6, SIVA1, SIX2, SIX4, SIX5, SKA1,
SKA2, SKA3, SKAP2, SKI, SKIC2, SKIC3, SKIC8, SKIL, SKP1, SKP2, SLAIN2, SLBP, SLC10A3, SLC10A7, SLC11A2, SLC12A2, SLC12A3, SLC12A6, SLC12A7, SLC12A9, SLC13A3, SLC14A2, SLC15A4, SLC16A1, SLC16A13,
SLC16A3, SLC16A5, SLC16A6, SLC17A5, SLC17A7, SLC18B1, SLC19A1, SLC19A2, SLC1A1, SLC1A3, SLC1A4, SLC1A5, SLC20A1, SLC20A2, SLC22A11, SLC22A15, SLC22A23, SLC22A4, SLC22A5, SLC24A1, SLC25A1, SLC25A10, SLC25A11, SLC25A12, SLC25A13,
SLC25A14, SLC25A16, SLC25A17, SLC25A19, SLC25A20, SLC25A24, SLC25A25, SLC25A28, SLC25A29, SLC25A3, SLC25A32, SLC25A33, SLC25A35, SLC25A36, SLC25A37, SLC25A38, SLC25A39, SLC25A4, SLC25A40, SLC25A42, SLC25A44, SLC25A5, SLC25A51, SLC26A1, SLC26A2,
SLC26A6, SLC27A1, SLC27A2, SLC27A4, SLC27A5, SLC29A1, SLC29A2, SLC29A3, SLC2A1, SLC2A13, SLC2A14, SLC2A3, SLC2A4, SLC2A4RG, SLC2A6, SLC2A8, SLC2A9, SLC30A1, SLC30A6, SLC30A7, SLC30A9, SLC31A1, SLC31A2, SLC32A1, SLC33A1,
SLC33A2, SLC34A3, SLC35A3, SLC35A4, SLC35A5, SLC35B1, SLC35B2, SLC35B4, SLC35C1, SLC35D2, SLC35E1, SLC35E2B, SLC35E3, SLC35E4, SLC35F3, SLC35F5, SLC35F6, SLC35G1, SLC35G2, SLC35G6, SLC36A4, SLC37A1, SLC38A10, SLC38A12, SLC38A2,
SLC38A6, SLC38A9, SLC39A11, SLC39A13, SLC39A14, SLC39A3, SLC39A6, SLC39A7, SLC39A8, SLC39A9, SLC3A2, SLC41A1, SLC41A2, SLC43A2, SLC44A1, SLC49A4, SLC4A1AP, SLC4A7, SLC4A9, SLC50A1, SLC52A2, SLC5A3, SLC5A5, SLC60A1, SLC60A2,
SLC66A1, SLC66A3, SLC67A1, SLC67A1-AS, SLC67A2, SLC68A1, SLC6A15, SLC6A19, SLC6A6, SLC6A9, SLC71A1, SLC75A1, SLC7A11, SLC7A2, SLC7A6, SLC7A6OS, SLC7A7, SLC8A2, SLC9A1, SLC9A6, SLC9A7, SLC9A8, SLC9B1, SLC9D1, SLCO3A1,
SLCO4A1, SLF1, SLF2, SLFN11, SLFN12, SLFN12L, SLFN5, SLIRP, SLIRP-OT1, SLITRK5, SLK, SLMAP, SLPI, SLTM, SLU7, SLX4, SLX4IP, SLX9, SMAD2, SMAD5, SMAD6, SMAD7, SMAGP, SMAP1, SMARCA4,
SMARCA5, SMARCAD1, SMARCAL1, SMARCC1, SMARCC2, SMARCD1, SMARCD2, SMC1A, SMC1B, SMC2, SMC3, SMC4, SMC5, SMCHD1, SMCO4, SMCR8, SMDT1, SMG5, SMG6, SMG7, SMG8, SMG9, SMIM1, SMIM10, SMIM10L1,
SMIM10L2A, SMIM10L2B, SMIM12, SMIM13, SMIM14, SMIM15, SMIM19, SMIM24, SMIM26, SMIM29, SMIM30, SMIM41, SMIM5, SMIM7, SMIM8, SMNDC1, SMOX, SMPD1, SMPD2, SMS, SMU1, SMURF1, SMURF2, SMYD3, SMYD4,
SMYD5, SNAI1, SNAI2, SNAP23, SNAP25, SNAP29, SNAP47, SNAPC1, SNAPC2, SNAPC3, SNAPC4, SNAPC5, SNAPIN, SND1, SNIP1, SNN, SNORC, SNRK, SNRNP200, SNRNP25, SNRNP40, SNRNP48, SNRNP70, SNRPA, SNRPA1,
SNRPB, SNRPB2, SNRPC, SNRPD1, SNRPD3, SNRPE, SNRPF, SNRPG, SNTA1, SNTB2, SNW1, SNX1, SNX11, SNX12, SNX13, SNX14, SNX15, SNX17, SNX18, SNX19, SNX2, SNX27, SNX29, SNX3, SNX30,
SNX33, SNX4, SNX5, SNX6, SNX8, SOAT1, SOAT2, SOCS1, SOCS2, SOCS3, SOCS4, SOCS5, SOCS7, SOD1, SOD2, SOHLH2, SON, SORD, SORT1, SOS1, SOS2, SOST, SOWAHC, SOX12, SOX13,
SOX15, SOX18, SOX6, SOX7, SP1, SP2, SP3, SP4, SP5, SP7, SPA17, SPAAR, SPACA5, SPACA6, SPACA9, SPAG1, SPAG16, SPAG17, SPAG4, SPAG5, SPAG7, SPAG8, SPAG9, SPART, SPAST,
SPATA1, SPATA12, SPATA2, SPATA20, SPATA24, SPATA2L, SPATA33, SPATA4, SPATA7, SPATC1L, SPATS2, SPC24, SPCS1, SPCS2, SPCS3, SPDL1, SPDYC, SPECC1, SPECC1L, SPEF1, SPEF2, SPEN, SPESP1, SPG11, SPG21,
SPG7, SPHK1, SPHK2, SPICE1, SPIN1, SPIN2B, SPIN3, SPINDOC, SPINT2, SPIRE1, SPIRE2, SPNS1, SPOCD1, SPOCK2, SPOP, SPOUT1, SPPL2A, SPPL2B, SPPL3, SPR, SPRED1, SPRED2, SPRING, SPRTN, SPRY1,
SPRY2, SPRYD3, SPRYD4, SPRYD7, SPSB2, SPSB3, SPTAN1, SPTBN4, SPTLC1, SPTLC2, SPTSSA, SPTY2D1, SQLE, SRA1, SRBD1, SRCAP, SRCIN1, SRD5A1, SRD5A3, SREBF1, SREBF2, SREK1, SREK1IP1, SRF, SRFBP1,
SRGAP1, SRGAP2, SRGAP3, SRI, SRM, SRP14, SRP19, SRP54, SRP68, SRP72, SRP9, SRPK3, SRPRA, SRPX2, SRR, SRRD, SRRM1, SRRM2, SRRM3, SRRM5, SRRT, SRSF1, SRSF10, SRSF11, SRSF2,
SRSF3, SRSF4, SRSF5, SRSF6, SRSF7, SRSF9, SRXN1, SS18, SS18L1, SSB, SSBP1, SSBP4, SSC5D, SSH1, SSH2, SSH3, SSMEM1, SSNA1, SSR1, SSR2, SSR3, SSR4, SSRP1, SSTR1, SSTR5,
SSU72, SSX2IP, ST13, ST20, ST3GAL1, ST3GAL2, ST3GAL4, ST6GALNAC1, ST6GALNAC4, ST6GALNAC6, ST7, STAG1, STAG2, STAM, STAM2, STAMBP, STAMBPL1, STAP2, STARD10, STARD4, STARD6, STARD7, STARD9, STAT1, STAT2,
STAT3, STAT5A, STAT5B, STAU1, STAU2, STBD1, STC2, STEAP1B, STEEP1, STIL, STIM1, STIM2, STIMATE, STIMATE-MUSTN1, STIP1, STK10, STK11, STK11IP, STK16, STK17A, STK26, STK3, STK32C, STK36, STK38,
STK38L, STK4, STK40, STKLD1, STMN1, STMN3, STMP1, STN1, STOM, STOML1, STOML2, STON2, STOX1, STPG3, STRADA, STRADB, STRAP, STRBP, STRIP1, STRIP2, STRN, STRN3, STRN4, STT3B, STUB1,
STUM, STX10, STX12, STX16, STX16-NPEPL1, STX18, STX1A, STX2, STX3, STX4, STX5, STX6, STX8, STXBP1, STXBP2, STXBP3, STXBP4, STXBP5, STYK1, STYX, STYXL1, SUCLA2, SUCLG2, SUCO, SUDS3,
SUFU, SUGCT, SUGP1, SUGP2, SUGT1, SULT1A1, SULT1E1, SULT6B1, SUMF1, SUMF2, SUMO2, SUMO3, SUN1, SUN2, SUOX, SUPT16H, SUPT20H, SUPT3H, SUPT5H, SUPT6H, SUPT7L, SUPV3L1, SURF1, SURF2, SURF4,
SURF6, SUSD1, SUSD6, SUV39H2, SVBP, SVOPL, SWAP70, SWI5, SWSAP1, SWT1, SYAP1, SYCE2, SYCE3, SYCP2, SYDE1, SYDE2, SYF2, SYMPK, SYN1, SYN2, SYNCRIP, SYNE2, SYNGAP1, SYNGR2, SYNGR4,
SYNJ1, SYNJ2, SYNJ2BP, SYNJ2BP-COX16, SYNRG, SYP, SYPL1, SYPL2, SYS1, SYS1-DBNDD2, SYT11, SYT12, SYT17, SYT5, SYT7, SYTL1, SYVN1, SZRD1, SZT2, TAB1, TAB2, TAB3, TACC1, TACC3, TACO1,
TACSTD2, TADA1, TADA3, TAF1, TAF10, TAF11, TAF12, TAF13, TAF1A, TAF1B, TAF1C, TAF1D, TAF2, TAF3, TAF4, TAF4B, TAF5, TAF5L, TAF6, TAF6L, TAF7, TAF8, TAF9, TAF9B, TAFA2,
TAFA3, TAFAZZIN, TAGLN2, TAL1, TALDO1, TAMM41, TANC1, TANGO2, TANGO6, TAOK1, TAOK2, TAOK3, TAP1, TAP2, TAPBP, TARBP2, TARDBP, TARS1, TARS2, TARS3, TAS1R1, TAS1R3, TAS2R14, TASOR, TASOR2,
TATDN1, TATDN2, TATDN3, TAX1BP1, TAX1BP3, TBC1D10B, TBC1D10C, TBC1D12, TBC1D13, TBC1D14, TBC1D15, TBC1D16, TBC1D17, TBC1D19, TBC1D2, TBC1D20, TBC1D22A, TBC1D22B, TBC1D23, TBC1D24, TBC1D25, TBC1D2B, TBC1D30, TBC1D31, TBC1D32,
TBC1D4, TBC1D5, TBC1D8, TBC1D9, TBC1D9B, TBCC, TBCCD1, TBCD, TBCE, TBCEL, TBK1, TBL1X, TBL2, TBL3, TBP, TBPL1, TBR1, TBX1, TBX10, TBX2, TBX3, TBX6, TBXA2R, TBXAS1, TCAF1,
TCAIM, TCAP, TCEA1, TCEA2, TCEAL9, TCEANC, TCEANC2, TCERG1, TCF12, TCF19, TCF25, TCF3, TCF4, TCF7L2, TCFL5, TCHP, TCIM, TCIRG1, TCOF1, TCP1, TCP11L1, TCP11L2, TCTA, TCTN1, TCTN2,
TCTN3, TDG, TDP1, TDP2, TDRD3, TDRD7, TEAD1, TEAD2, TEAD3, TEC, TECPR2, TEDC1, TEDC2, TEF, TEFM, TEKTIP1, TEN1, TENM2, TENT2, TENT4A, TENT4B, TENT5A, TENT5B, TENT5C, TEP1,
TEPSIN, TERF1, TERF2, TERF2IP, TERT, TESC, TESK1, TESK2, TESMIN, TET1, TEX11, TEX12, TEX14, TEX2, TEX22, TEX261, TEX264, TEX30, TEX38, TEX53, TEX9, TFAM, TFAP2A, TFAP2C, TFAP4,
TFB2M, TFCP2, TFDP1, TFDP2, TFE3, TFF1, TFG, TFIP11, TFPT, TFR2, TFRC, TGDS, TGFA, TGFB1, TGFB2, TGFBR2, TGFBR3, TGFBRAP1, TGIF1, TGIF2, TGIF2-RAB5IF, TGM2, TGM5, TGOLN2, TGS1,
THADA, THAP1, THAP10, THAP11, THAP12, THAP2, THAP3, THAP4, THAP5, THAP6, THAP7, THAP8, THAP9, THBS1, THBS3, THBS4, THEM4, THEM6, THNSL1, THOC1, THOC2, THOC6, THOP1, THRAP3, THRB,
THSD8, THTPA, THUMPD1, THUMPD2, THUMPD3, THYN1, TIA1, TIAL1, TICAM1, TICAM2, TICRR, TIFA, TIGAR, TIGD1, TIGD2, TIGD3, TIGD4, TIGD5, TIGD6, TIMCC, TIMELESS, TIMM10, TIMM10B, TIMM13, TIMM17A,
TIMM17B, TIMM21, TIMM22, TIMM29, TIMM44, TIMM50, TIMM8A, TIMM8B, TIMM9, TIMMDC1, TIMP1, TINAGL1, TINCR, TINF2, TIPARP, TIPE1, TIPE2, TIPIN, TIPRL, TIRAP, TJAP1, TJP2, TJP3, TK1, TK2,
TKFC, TKT, TLCD1, TLCD2, TLCD3B, TLCD4, TLCD4-RWDD3, TLE2, TLE3, TLE5, TLE6, TLK1, TLN1, TLN2, TLNRD1, TLR1, TLR3, TLR6, TLX3, TM2D1, TM2D2, TM2D3, TM4SF1, TM4SF19, TM4SF4,
TM7SF2, TM7SF3, TM9SF1, TM9SF3, TM9SF4, TMA16, TMA7, TMBIM4, TMBIM6, TMC7, TMC8, TMCC1, TMCO1, TMCO4, TMCO6, TMED1, TMED10, TMED2, TMED4, TMED5, TMED7, TMED8, TMED9, TMEM101, TMEM102,
TMEM105, TMEM106B, TMEM106C, TMEM107, TMEM109, TMEM115, TMEM116, TMEM120A, TMEM120B, TMEM121, TMEM126A, TMEM126B, TMEM127, TMEM128, TMEM129, TMEM131, TMEM132A, TMEM134, TMEM135, TMEM138, TMEM141, TMEM143, TMEM147, TMEM14A, TMEM14B,
TMEM14C, TMEM150A, TMEM151A, TMEM160, TMEM161A, TMEM161B, TMEM164, TMEM165, TMEM167B, TMEM168, TMEM170A, TMEM170B, TMEM175, TMEM177, TMEM179B, TMEM18, TMEM182, TMEM183A, TMEM184A, TMEM185B, TMEM186, TMEM187, TMEM192, TMEM198, TMEM200B,
TMEM201, TMEM203, TMEM205, TMEM208, TMEM209, TMEM210, TMEM214, TMEM217, TMEM219, TMEM221, TMEM222, TMEM223, TMEM230, TMEM231, TMEM232, TMEM234, TMEM238, TMEM242, TMEM245, TMEM248, TMEM25, TMEM250, TMEM253, TMEM254, TMEM256,
TMEM256-PLSCR3, TMEM258, TMEM259, TMEM263, TMEM266, TMEM267, TMEM268, TMEM35B, TMEM38A, TMEM39A, TMEM41A, TMEM41B, TMEM42, TMEM43, TMEM44, TMEM45A, TMEM47, TMEM50B, TMEM51, TMEM52, TMEM52B, TMEM53, TMEM59, TMEM60, TMEM62,
TMEM63A, TMEM63B, TMEM64, TMEM65, TMEM67, TMEM68, TMEM69, TMEM70, TMEM79, TMEM80, TMEM82, TMEM87A, TMEM87B, TMEM88, TMEM8B, TMEM9, TMEM92, TMEM97, TMF1, TMIE, TMOD3, TMPO, TMPPE, TMSB10, TMSB4X,
TMT1B, TMTC2, TMTC3, TMTC4, TMUB2, TMX1, TMX2, TMX3, TMX4, TNFAIP1, TNFAIP2, TNFAIP3, TNFAIP8, TNFRSF10A, TNFRSF10B, TNFRSF10D, TNFRSF12A, TNFRSF18, TNFRSF1A, TNFRSF21, TNFRSF4, TNFRSF6B, TNFSF13, TNFSF9, TNIK,
TNIP1, TNKS, TNKS2, TNNC1, TNNI3, TNNI3K, TNNT1, TNPO1, TNPO2, TNRC18, TNRC6A, TNRC6B, TNS2, TOB1, TOB2, TOE1, TOGARAM1, TOLLIP, TOM1L2, TOMM20, TOMM20L, TOMM22, TOMM34, TOMM40L, TOMM5,
TOMM6, TOMM7, TOMM70, TOP1, TOP2A, TOP2B, TOP3A, TOP3B, TOP6BL, TOPBP1, TOPORS, TOR1A, TOR1AIP1, TOR1AIP2, TOR1B, TOR2A, TOR3A, TOR4A, TOX4, TP53, TP53BP1, TP53BP2, TP53I3, TP53INP2, TP53RK,
TPCN1, TPCN2, TPD52L2, TPGS1, TPGS2, TPK1, TPM2, TPM4, TPMT, TPP2, TPR, TPRA1, TPRG1L, TPRKB, TPRN, TPST1, TPT1, TPX2, TRA2A, TRA2B, TRABD, TRABD2A, TRABD2B, TRADD, TRAF2,
TRAF3, TRAF3IP2, TRAF4, TRAF6, TRAF7, TRAFD1, TRAIP, TRAK1, TRAK2, TRAM1, TRAM2, TRAP1, TRAPPC1, TRAPPC10, TRAPPC11, TRAPPC12, TRAPPC13, TRAPPC14, TRAPPC2, TRAPPC2B, TRAPPC2L, TRAPPC3, TRAPPC4, TRAPPC5, TRAPPC6A,
TRAPPC6B, TRAPPC9, TRBV14, TRBV4-2, TRDMT1, TRERF1, TREX1, TREX2, TRIAP1, TRIB1, TRIB3, TRIM11, TRIM14, TRIM21, TRIM24, TRIM25, TRIM26, TRIM27, TRIM28, TRIM32, TRIM33, TRIM35, TRIM36, TRIM37, TRIM38,
TRIM39, TRIM4, TRIM41, TRIM44, TRIM45, TRIM46, TRIM47, TRIM52, TRIM56, TRIM59, TRIM62, TRIM65, TRIM66, TRIM69, TRIM7, TRIM8, TRIML2, TRIO, TRIOBP, TRIP10, TRIP13, TRIP4, TRIP6, TRIR, TRIT1,
TRMO, TRMT1, TRMT10A, TRMT10B, TRMT10C, TRMT112, TRMT13, TRMT1L, TRMT2A, TRMT44, TRMT5, TRMT6, TRMT61A, TRMT61B, TRNAU1AP, TRNT1, TROAP, TRPC1, TRPC4AP, TRPM4, TRPM7, TRPT1, TRUB1, TRUB2, TSC1,
TSC2, TSC22D1, TSC22D2, TSC22D3, TSC22D4, TSEN15, TSEN2, TSEN34, TSEN54, TSFM, TSG101, TSGA10, TSHZ1, TSKU, TSLIG1, TSLIG2, TSLIG3A, TSLIG3B, TSLIG3C, TSN, TSNARE1, TSNAX, TSNAX-DISC1, TSNAXIP1, TSPAN1,
TSPAN10, TSPAN12, TSPAN13, TSPAN14, TSPAN17, TSPAN19, TSPAN31, TSPAN4, TSPOAP1, TSPYL1, TSPYL2, TSPYL4, TSPYL6, TSR1, TSR2, TSR3, TSSC4, TSSK3, TSSK6, TST, TSTD2, TSTD3P, TTBK2, TTC1, TTC13,
TTC14, TTC16, TTC17, TTC19, TTC21A, TTC21B, TTC23, TTC23L, TTC27, TTC3, TTC31, TTC32, TTC33, TTC38, TTC39A, TTC39B, TTC4, TTC5, TTC7A, TTC9B, TTC9C, TTF1, TTF2, TTI1, TTI2,
TTL, TTLL1, TTLL11, TTLL12, TTLL13, TTLL3, TTLL4, TTLL6, TTPAL, TTYH2, TTYH3, TUBA1B, TUBA1C, TUBA4A, TUBB, TUBB2A, TUBB3, TUBB4B, TUBB6, TUBD1, TUBE1, TUBG1, TUBG2, TUBGCP2, TUBGCP3,
TUBGCP4, TUBGCP5, TUBGCP6, TUFM, TUFT1, TULP2, TULP3, TULP4, TUSC2, TUSC3, TUT1, TUT4, TUT7, TVP23B, TVP23C, TWF2, TWNK, TWSG1, TXLNA, TXLNG, TXN, TXN2, TXNDC11, TXNDC12, TXNDC15,
TXNDC16, TXNDC5, TXNIP, TXNL1, TXNL4A, TXNRD1, TXNRD2, TYK2, TYMP, TYMS, TYRO3, TYSND1, TYW1B, TYW2, TYW3, TZMP1, U2AF1L4, U2AF2, U2SURP, UACA, UAP1, UAP1L1, UBA1, UBA52, UBA6,
UBAC1, UBAC2, UBALD1, UBALD2, UBAP1, UBAP2, UBASH3B, UBB, UBC, UBE2A, UBE2B, UBE2C, UBE2D2, UBE2D3, UBE2D4, UBE2F, UBE2F-SCLY, UBE2G1, UBE2G2, UBE2H, UBE2I, UBE2J1, UBE2J2, UBE2K, UBE2M,
UBE2N, UBE2O, UBE2Q1, UBE2Q2, UBE2R2, UBE2S, UBE2T, UBE2V1, UBE2V2, UBE2W, UBE2Z, UBE3A, UBE3B, UBE3C, UBE3D, UBE4A, UBE4B, UBFD1, UBIAD1, UBL3, UBL5, UBL7, UBLCP1, UBN2, UBQLN1,
UBQLN2, UBQLN4, UBR1, UBR2, UBR3, UBR4, UBR5, UBR7, UBTD1, UBTD2, UBTF, UBXN1, UBXN10, UBXN11, UBXN2A, UBXN2B, UBXN4, UBXN6, UBXN7, UCHL3, UCHL5, UCK1, UCK2, UCKL1, UCN2,
UCP2, UCP3, UEVLD, UFC1, UFD1, UFL1, UFSP1, UFSP2, UGCG, UGDH, UGGT1, UGGT2, UGP2, UGT1A5, UGT1A6, UHRF2, UIMC1, ULBP1, ULBP2, ULBP3, ULK1, ULK3, ULK4, UMAD1, UMPS,
UNC119B, UNC13A, UNC13B, UNC13D, UNC45A, UNC50, UNC5B, UNC79, UNG, UNK, UNKL, UPF1, UPF2, UPF3A, UPF3B, UPK3B, UPP1, UPRT, UQCC1, UQCC2, UQCC3, UQCC4, UQCC5, UQCC6, UQCR10,
UQCR11, UQCRB, UQCRC1, UQCRH, UQCRQ, URB1, URB2, URGCP, URM1, UROD, UROS, USE1, USF1, USF2, USF3, USH1C, USH1G, USHBP1, USO1, USP1, USP11, USP13, USP14, USP15, USP16,
USP19, USP2, USP21, USP24, USP25, USP27X, USP28, USP3, USP30, USP31, USP34, USP35, USP36, USP37, USP38, USP39, USP4, USP40, USP42, USP43, USP47, USP48, USP49, USP5, USP53,
USP54, USP6NL, USP8, USP9X, USPL1, UST, UTP11, UTP14A, UTP18, UTP23, UTP25, UTP3, UTP6, UTRN, UTS2B, UVRAG, UVSSA, UXT, VAC14, VAMP1, VAMP2, VAMP3, VAMP4, VAMP7, VAMP8,
VANGL1, VAPA, VAPB, VARS1, VARS2, VASH2, VASP, VAV1, VAV2, VCF2, VCPIP1, VCPKMT, VDAC1, VDAC2, VDAC3, VEGFA, VEZT, VGF, VGLL3, VIM, VIPAS39, VIRMA, VKORC1, VMA12, VMA22,
VMAC, VMO1, VPS11, VPS13A, VPS13B, VPS13C, VPS13D, VPS16, VPS18, VPS25, VPS26B, VPS26C, VPS28, VPS29, VPS33A, VPS33B, VPS35, VPS35L, VPS36, VPS37A, VPS37B, VPS37C, VPS37D, VPS39, VPS45,
VPS4A, VPS4B, VPS50, VPS51, VPS52, VPS54, VPS72, VPS8, VPS9D1, VRK1, VRK3, VRTN, VSIG10, VSIG10L, VSIG8, VSIR, VSTM4, VTA1, VTI1A, VTI1B, VWA1, VWA5A, VWA5B2, VWA7, VWA8,
VWDE, VXN, WAPL, WARS1, WARS2, WAS, WASF1, WASF2, WASHC3, WASHC4, WASHC5, WASL, WBP1, WBP11, WBP1L, WBP2NL, WBP4, WDFY1, WDFY2, WDFY3, WDHD1, WDPCP, WDR1, WDR11, WDR12,
WDR13, WDR18, WDR19, WDR20, WDR24, WDR25, WDR26, WDR27, WDR3, WDR31, WDR33, WDR35, WDR36, WDR37, WDR38, WDR4, WDR43, WDR44, WDR45, WDR45B, WDR46, WDR47, WDR48, WDR53, WDR54,
WDR55, WDR59, WDR5B, WDR6, WDR62, WDR7, WDR70, WDR73, WDR74, WDR75, WDR76, WDR77, WDR81, WDR82, WDR83OS, WDR87, WDR89, WDR90, WDR91, WDR93, WDSUB1, WDTC1, WEE1, WFDC3, WFIKKN1,
WFS1, WHAMM, WHR1, WIPF2, WIPI1, WIPI2, WIZ, WNK1, WNT1, WNT11, WNT2B, WNT5A, WNT7B, WRAP53, WRN, WRNIP1, WSB1, WSB2, WT1, WWC1, WWC2, WWC3, WWOX, WWP1, WWP2,
XAB2, XBP1, XK, XKR9, XKRX, XPA, XPC, XPNPEP1, XPNPEP3, XPO1, XPO5, XPO6, XPOT, XPR1, XRCC2, XRCC3, XRCC5, XRCC6, XRN1, XRN2, XRRA1, XTBD1, XXYLT1, XYLB, XYLT2,
YAE1, YAF2, YAP1, YARS1, YARS2, YBEY, YBX1, YBX2, YBX3, YDJC, YEATS4, YES1, YIF1A, YIF1B, YIPF1, YIPF2, YIPF3, YIPF4, YIPF5, YIPF6, YJU2, YJU2B, YKT6, YLPM1, YME1L1,
YOD1, YPEL1, YPEL2, YPEL5, YTHDC1, YTHDC2, YTHDF1, YTHDF2, YTHDF3, YWHAB, YWHAE, YWHAG, YWHAH, YWHAQ, YWHAZ, YY1, YY1AP1, ZAR1L, ZBED1, ZBED11, ZBED3, ZBED5, ZBED6, ZBED8, ZBED8L,
ZBTB1, ZBTB11, ZBTB12, ZBTB14, ZBTB17, ZBTB18, ZBTB20, ZBTB21, ZBTB22, ZBTB24, ZBTB25, ZBTB26, ZBTB3, ZBTB33, ZBTB34, ZBTB35, ZBTB37, ZBTB38, ZBTB39, ZBTB4, ZBTB40, ZBTB41, ZBTB42, ZBTB43, ZBTB45,
ZBTB46, ZBTB48, ZBTB5, ZBTB6, ZBTB7B, ZBTB8A, ZBTB9, ZC2HC1C, ZC3H10, ZC3H11A, ZC3H11D, ZC3H12A, ZC3H12C, ZC3H13, ZC3H14, ZC3H15, ZC3H18, ZC3H3, ZC3H4, ZC3H6, ZC3H7A, ZC3H7B, ZC3HAV1, ZC3HAV1L, ZC3HC1,
ZCCHC10, ZCCHC14, ZCCHC17, ZCCHC2, ZCCHC4, ZCCHC7, ZCCHC8, ZCCHC9, ZCRB1, ZCWPW1, ZCWPW2, ZDHHC12, ZDHHC13, ZDHHC14, ZDHHC16, ZDHHC2, ZDHHC20, ZDHHC23, ZDHHC24, ZDHHC3, ZDHHC4, ZDHHC5, ZDHHC6, ZDHHC7, ZDHHC8,
ZDHHC9, ZER1, ZFAND1, ZFAND2A, ZFAND3, ZFAND4, ZFAND5, ZFAND6, ZFAT, ZFC3H1, ZFHX2, ZFP1, ZFP14, ZFP30, ZFP36, ZFP36L1, ZFP36L2, ZFP37, ZFP62, ZFP64, ZFP69, ZFP69B, ZFP90, ZFP91, ZFP91-CNTF,
ZFPL1, ZFPM1, ZFPM2, ZFR, ZFTA, ZFTRAF1, ZFX, ZFYVE1, ZFYVE16, ZFYVE21, ZFYVE26, ZFYVE27, ZFYVE28, ZGPAT, ZGRF1, ZHX1-C8orf76, ZHX2, ZHX3, ZIC2, ZKSCAN1, ZKSCAN2, ZKSCAN3, ZKSCAN4, ZKSCAN5, ZKSCAN8,
ZMAT1, ZMAT5, ZMIZ1, ZMPSTE24, ZMYM2, ZMYM3, ZMYM4, ZMYM5, ZMYM6, ZMYND11, ZMYND12, ZMYND19, ZMYND8, ZNF10, ZNF101, ZNF106, ZNF107, ZNF12, ZNF121, ZNF133, ZNF134, ZNF136, ZNF138, ZNF14, ZNF140,
ZNF142, ZNF143, ZNF146, ZNF148, ZNF16, ZNF160, ZNF165, ZNF169, ZNF17, ZNF174, ZNF175, ZNF177, ZNF18, ZNF180, ZNF181, ZNF182, ZNF184, ZNF185, ZNF189, ZNF19, ZNF195, ZNF2, ZNF200, ZNF202, ZNF205,
ZNF207, ZNF212, ZNF213, ZNF217, ZNF221, ZNF222, ZNF226, ZNF229, ZNF23, ZNF230, ZNF233, ZNF235, ZNF236, ZNF239, ZNF248, ZNF25, ZNF250, ZNF251, ZNF253, ZNF254, ZNF26, ZNF260, ZNF263, ZNF264, ZNF266,
ZNF268, ZNF274, ZNF276, ZNF277, ZNF280A, ZNF280B, ZNF280C, ZNF280D, ZNF281, ZNF282, ZNF283, ZNF284, ZNF296, ZNF3, ZNF300, ZNF302, ZNF304, ZNF311, ZNF316, ZNF317, ZNF318, ZNF319, ZNF324, ZNF324B, ZNF326,
ZNF329, ZNF331, ZNF333, ZNF335, ZNF337, ZNF33A, ZNF33B, ZNF34, ZNF341, ZNF343, ZNF346, ZNF35, ZNF350, ZNF354A, ZNF354B, ZNF367, ZNF383, ZNF384, ZNF385A, ZNF391, ZNF394, ZNF395, ZNF397, ZNF398, ZNF404,
ZNF408, ZNF41, ZNF410, ZNF414, ZNF416, ZNF417, ZNF419, ZNF420, ZNF425, ZNF426, ZNF428, ZNF430, ZNF436, ZNF438, ZNF44, ZNF440, ZNF441, ZNF443, ZNF444, ZNF446, ZNF449, ZNF460, ZNF461, ZNF473, ZNF48,
ZNF484, ZNF485, ZNF487, ZNF488, ZNF490, ZNF491, ZNF496, ZNF497, ZNF500, ZNF501, ZNF503, ZNF507, ZNF510, ZNF511, ZNF511-PRAP1, ZNF512, ZNF512B, ZNF513, ZNF514, ZNF517, ZNF518A, ZNF524, ZNF526, ZNF527, ZNF530,
ZNF532, ZNF540, ZNF543, ZNF544, ZNF547, ZNF548, ZNF552, ZNF554, ZNF555, ZNF557, ZNF558, ZNF561, ZNF562, ZNF564, ZNF566, ZNF567, ZNF569, ZNF57, ZNF570, ZNF571, ZNF575, ZNF576, ZNF579, ZNF580, ZNF581,
ZNF582, ZNF584, ZNF585B, ZNF586, ZNF587B, ZNF589, ZNF592, ZNF593, ZNF594, ZNF598, ZNF605, ZNF607, ZNF609, ZNF611, ZNF614, ZNF615, ZNF619, ZNF621, ZNF622, ZNF623, ZNF624, ZNF627, ZNF628, ZNF629, ZNF638,
ZNF639, ZNF641, ZNF644, ZNF646, ZNF652, ZNF653, ZNF655, ZNF668, ZNF669, ZNF670, ZNF670-ZNF695, ZNF672, ZNF674, ZNF678, ZNF680, ZNF684, ZNF687, ZNF688, ZNF689, ZNF691, ZNF692, ZNF695, ZNF696, ZNF697, ZNF699,
ZNF7, ZNF703, ZNF706, ZNF707, ZNF708, ZNF709, ZNF710, ZNF713, ZNF718, ZNF721, ZNF74, ZNF740, ZNF746, ZNF747, ZNF749, ZNF75A, ZNF75D, ZNF76, ZNF764, ZNF766, ZNF768, ZNF77, ZNF770, ZNF771, ZNF772,
ZNF774, ZNF775, ZNF776, ZNF778, ZNF780A, ZNF780B, ZNF783, ZNF784, ZNF785, ZNF786, ZNF787, ZNF789, ZNF79, ZNF791, ZNF8, ZNF805, ZNF808, ZNF81, ZNF821, ZNF823, ZNF83, ZNF830, ZNF837, ZNF839, ZNF84,
ZNF843, ZNF850, ZNF860, ZNF862, ZNF865, ZNF879, ZNF891, ZNFX1, ZNHIT1, ZNHIT2, ZNHIT3, ZNHIT6, ZNRD2, ZNRF1, ZNRF2, ZNRF3, ZP3, ZPR1, ZRANB2, ZRSR2, ZSCAN10, ZSCAN12, ZSCAN16, ZSCAN2, ZSCAN20,
ZSCAN21, ZSCAN22, ZSCAN25, ZSCAN26, ZSCAN29, ZSCAN30, ZSCAN32, ZSCAN9, ZSWIM1, ZSWIM3, ZSWIM4, ZSWIM6, ZSWIM7, ZSWIM8, ZSWIM9, ZUP1, ZW10, ZWILCH, ZWINT, ZXDA, ZXDB, ZXDC, ZYG11A, ZYX, ZZEF1,
ZZZ3
